Organism: Homo sapiens
Source: Harmonizome dataset COMPARTMENTS Text-mining Protein Localization Evidence Scores
Set type: cellular component
Association: protein-cellular component associations from automated text-mining of biomedical literature
Measurement: association by text-mining

Genes (14):
- SAMM50 (SAMM50 sorting and assembly machinery component)
- SLC25A1 (solute carrier family 25 member 1)
- CTPS1 (CTP synthase 1)
- ARL2 (ARF like GTPase 2)
- GZMK (granzyme K)
- HSP90AA1 (heat shock protein 90 alpha family class A member 1)
- HAO1 (hydroxyacid oxidase 1)
- HAO2 (hydroxyacid oxidase 2)
- CHCHD4 (coiled-coil-helix-coiled-coil-helix domain containing 4)
- HSPA4 (heat shock protein family A (Hsp70) member 4)
- GFER (growth factor, augmenter of liver regeneration)
- P4HB (prolyl 4-hydroxylase subunit beta)
- HSPD1 (heat shock protein family D (Hsp60) member 1)
- TTN (titin)

Gene set: toc complex
Protein translocon complex at the chloroplast outer membrane. (Gene Ontology, GO_0010006)
